Organism: Caenorhabditis elegans
Source: Alliance of Genome Resources disease annotations
Evidence codes: IEA electronic annotation

Associated genes (1):
- rpl-35A (Large ribosomal subunit protein eL33): implicated via orthology, IEA based on RPL35A (Hsa)

Disease: Diamond-Blackfan anemia 5
A Diamond-Blackfan anemia that has material basis in heterozygous mutation in the RPL35A gene on chromosome 3q29.
Identifier: DOID:0111883
Synonyms: DBA5; RPL35A-RELATED CONDITION; RPL35A-related Diamond-Blackfan anemia
Parent terms: is a autosomal dominant disease; is a Diamond-Blackfan anemia
